microRNA set: D-xylose catabolic process (GO:0042843)
Species: Mus musculus
Database: miEAA, GO Annotations indirect mature

microRNAs (19):
mmu-miR-103-3p, mmu-miR-107-3p, mmu-miR-15a-5p, mmu-miR-15b-5p, mmu-miR-16-5p, mmu-miR-1906, mmu-miR-1907, mmu-miR-195a-5p, mmu-miR-322-5p, mmu-miR-3473c, mmu-miR-450b-5p, mmu-miR-452-3p, mmu-miR-466d-5p, mmu-miR-466i-5p, mmu-miR-466k, mmu-miR-466l-5p, mmu-miR-497a-5p, mmu-miR-574-5p, mmu-miR-804
